# Takes cholesterol lowering medication 6153 1

Organism: Homo sapiens
Source: Enrichr library UK Biobank GWAS v1
Set type: genes mapped to variants associated with a trait
Resource: https://www.ukbiobank.ac.uk/tag/gwas/

Genes (33):
ABCA1, ABCG8, APOE, CCDC88B, CDKN2B, CELSR2, CMIP, DHODH, DLG4, DOCK7, GCKR, HLA-DQA1, HMGCR, HNF1A, KLF14, LDLR, LPA, LPL, MAFB, MAMSTR, MICA, NAT2, OBP2B, OPRL1, PCSK9,
PTPN13, REPS1, RSPO3, TCF7L2, TENT5B, TRIB1, ZHX3, ZPR1
